Organism: Homo sapiens
Source: Enrichr library Virus-Host PPI P-HIPSTer 2020
Set type: human proteins that interact, or are predicted to interact, with a virus or viral protein
Resource: http://phipster.org/

Genes (227):
SLX4, NACC1, ZBTB33, KLHL5, MKLN1, KLHL28, KLHL10, GRB2, KLHL7, MEGF8, EP300, FN1, KLHL31, KCTD2, KLHL32, ZBTB25, MYNN, KLHL30, YWHAQ, GMCL1, VARS1, BRCA1, KLHL11, ATRN, GZF1,
KLHL8, SPOP, CCIN, KLHL42, HSPA8, KBTBD12, ASB9, KCNF1, ZBTB38, KCTD12, KLHL12, KLHL13, PRKAA1, ZBTB16, BTBD17, ABTB2, SQSTM1, BAG3, TRAF2, KEAP1, ZBTB17, ZBTB18, ZBTB40, NACC2, PFAS,
KLHL14, ZBTB21, BTBD18, KCTD13, UBD, ZBTB9, SUMO2, KBTBD4, ZBTB34, ZBTB39, KLHL15, HSPA5, SHKBP1, KLHL3, KLHL2, KLHL35, ARF6, YWHAH, KLHDC4, SANBR, ZBTB7A, KBTBD6, RABEPK, GAN, ZBTB7B,
ZBTB45, KCTD21, ENC1, ZBTB3, KCNG3, KBTBD8, ZBTB42, KCNC1, KCTD14, ZBTB6, BTBD6, KLHL40, BTBD7, ZBTB24, KCNG2, YWHAG, ZBTB14, ABTB3, BTBD1, FBXO6, SPOPL, UBC, HIC1, HCFC2, EGFR,
BTBD19, ZBTB35, KLHDC8A, KLHL33, IVNS1ABP, BTBD3, ARL1, KLHL4, ZBTB5, GMCL2, TRAF5, KLHL29, HSP90AA1, ZBTB4, ATRNL1, KLHL41, KLHL24, ITGA4, ZBTB43, KLHL38, RHOBTB2, KLHL6, ZBTB22, ZBTB1, SRC,
VCPIP1, KLHL34, RAD23B, ZBTB48, KCTD16, ZBTB7C, KCNS2, KLHL9, KLHL17, ABTB1, ZBTB8A, ASB18, ZBTB11, YWHAE, HCFC1, ZBTB49, KLHL23, IBTK, ZBTB46, KBTBD11, ARRB2, ZBTB10, CUL1, APP, BCL6B,
CALR, KCTD1, ISG15, FBXO21, BTBD16, BTBD8, MSN, NEDD8, ZBTB2, RHOBTB1, RCBTB1, KBTBD2, GPR148, KCTD4, KCNRG, KLHDC10, HIC2, PATZ1, ZBTB12, VHL, KCTD3, ZBTB26, KLHL26, KCTD6, LGALS3BP,
BACH1, PCNA, ARL13A, HSPA4, SOCS2, KCTD8, KLHL18, KLHL25, KLHL20, KLHL21, ZBTB20, KBTBD13, VHLL, SUMO1, BTBD9, YWHAZ, STAT3, ZBTB47, KCTD10, KBTBD7, KBTBD3, ESR1, ZBTB37, SRPK2, KLHL36,
KCTD20, ARL2, BCL6, KCNC4, CSNK2A1, KLHL1, KLHL22, KCNA6, VCAM1, KCNV2, KLHL27, RHOBTB3, KLHDC1, ZBTB44, ZBTB41, CDK2, CTNNB1, SFN, CD1D, BACH2, ZBTB8B, ELAVL1, RCBTB2, BTBD2, YWHAB,
KLHDC8B, LZTR1

Set: Cowpox virus CPXV050 (gene: CPXV050 CDS)
